# detection of chemical stimulus involved in sensory perception of smell

Organism: Sus scrofa
Source: Gene Ontology annotations
Aspect: biological process
Evidence codes: IBA biological aspect of ancestor; IEA electronic annotation

The series of events involved in the perception of smell in which an olfactory chemical stimulus is received and converted into a molecular signal.

Genes annotated directly: involved in, IEA (1095):
LOC100156664 OR1I1 A0A8W4FE16 A0A287AC31 LOC100518442 A0A287BEC4 LOC110259072 A0A5G2RCY7 OR9I1 LOC110259116 LOC100153366 LOC100524066 LOC100628183 A0A8W4FKD4 LOC100738790 A0A8W4FJM5 LOC100155311 LOC100522543 LOC100512466 A0A287ASE7 LOC110256301 A0A287BSW9 LOC100156225 A0A8D0PS95 LOC100525239
OR11L1 LOC100515602 LOC100622090 OR9G4 LOC110259644 A0A5G2QRZ0 LOC100511243 LOC110258725 A0A5G2Q995 LOC100524142 A0A8W4FHK1 LOC100152708 LOC110258059 A0A8W4F9G5 LOC110258153 A0A5G2QGW9 LOC100739499 F1SDB9 A0A287BDN8 LOC100513516 LOC100516243 A0A8W4FJS6 LOC110255200 F1RHN9 A0A287AY67
A0A8W4FCP4 A0A287BLL3 A0A8W4FFR1 LOC110258262 LOC110258185 LOC110258935 LOC110258989 LOC110258555 LOC110258903 LOC100525729 LOC100517216 A0A8W4FR54 LOC100525650 LOC100520823 LOC100523890 A0A8W4FP53 LOC100524879 LOC110259082 LOC110258894 LOC110259017 LOC106504857 LOC100517905 A0A287BEU0 LOC100514252 LOC106509349
F1S7M7 F1RHT6 A0A287AMB6 A0A287BTB6 LOC100627384 LOC110259623 A0A8D0QWI4 LOC100514032 LOC110257108 LOC100626271 OR6J1 A0A8W4FC77 LOC100155397 LOC100519092 A0A8W4FHK9 A0A5G2Q6Z5 LOC110258866 A0A8W4FG02 LOC110259070 A0A287BQP6 LOC110259022 LOC396787 LOC100520398 LOC100152670 LOC110255239
F1RIL3 F1S7B5 A0A5G2R9P1 A0A8W4FNL0 LOC100512156 OR51F1 OR4D5 OR51F2 A0A8W4FIE0 LOC100516283 LOC100621756 A0A8W4F9S3 LOC100622479 LOC110258976 LOC100156512 LOC110258905 A0A287A2Y2 LOC100519244 A0A8W4F9N2 LOC110258167 LOC100524388 LOC100517422 LOC110259628 LOC110259716 LOC100623107
LOC100523591 LOC110259085 LOC100154979 LOC102157846 LOC110258612 LOC100523664 LOC100513603 LOC110260576 LOC100156339 A0A8W4FGL9 A0A287BLA8 LOC100513843 LOC100621039 LOC100511620 A0A5G2QCI1 F1RMK1 A0A287AT53 A0A8W4FJJ6 A0A287ARS8 LOC100511858 LOC110259555 A0A8W4FJT7 LOC110258254 LOC100518653 LOC110259124
A0A286ZQG1 OR4K17 LOC100623999 LOC110260842 A0A5G2R008 LOC110258241 LOC100512836 OR51T1 A0A287B8U1 A0A8W4FH19 A0A8W4FK53 LOC100157349 LOC100624207 A0A8W4FQE1 LOC100511440 LOC100516933 LOC100513086 LOC100524030 OR11H6 A0A287BA42 A0A8W4FID3 A0A8W4FN61 LOC100513800 A0A5G2RC32 LOC110259080
LOC100738522 LOC100516591 LOC100511363 LOC100518077 LOC110258058 A0A287ASN7 LOC100517451 LOC110260844 A0A8W4FEQ0 LOC100620090 LOC100737467 A0A287AN64 LOC110258753 A0A8W4FMT8 F1RHR1 A0A8W4FJ29 LOC100152311 LOC100515618 A0A287AAZ4 A0A287BL86 LOC110255256 LOC100621852 LOC100152666 A0A287A6S4 LOC110259721
LOC110259118 A0A8W4FES2 LOC110259020 LOC100157547 OR2AT4 LOC100512207 A0A5G2RAS4 LOC110259081 A0A8W4FN45 LOC110259000 LOC100157018 LOC100737882 A0A5G2RCC1 LOC110259087 A0A287ASD2 LOC100622582 LOC100516336 LOC100153340 LOC100736692 LOC100515945 LOC110259162 LOC110258236 LOC110258232 OR5D18 LOC110258216
A0A8W4FQR9 A0A8W4FLI7 LOC110256971 LOC102166816 F1RJA0 A0A4X1WB87 A0A8W4FPP1 A0A8W4F8D4 LOC100157785 A0A8W4FCL7 A0A8W4FKA2 LOC110258737 LOC110258886 A0A8W4FGB8 LOC110258626 I3L8A5 A0A287A6M4 A0A287BC29 A0A5G2QV13 A0A5G2R6Y6 LOC110258278 LOC110258269 LOC100156335 A0A8W4FM50 F1RHQ5
LOC100157439 A0A287AXC2 LOC100522729 LOC110258978 LOC100519707 A0A8W4FHS5 A0A8W4FFX2 LOC110258112 LOC100739816 LOC110259076 A0A8W4FAX9 LOC100524604 F1S930 LOC110256319 LOC110260846 LOC110259035 A0A8D0J005 LOC110260847 A0A5G2R729 LOC110256446 A0A5G2QMS7 F1S7L5 LOC110258181 LOC100737876 LOC100156995
A0A8W4F8B5 LOC110258277 I3L9Z9 OR4D10 OR8S1 F1S7F5 LOC110258877 A0A8W4FD72 OR5C1 A0A287A6K6 LOC100154724 A0A8W4FP12 A0A8W4FGI6 A0A8W4FEG9 LOC110258387 F1RIK6 A0A8W4FJ98 LOC100525476 A0A8W4FIQ4 LOC100154752 LOC100155959 LOC110259472 OR8B12 OR7G2 LOC100155405
A0A8W4FLL1 LOC100737033 A0A8W4F8R4 LOC110258960 A0A4X1TIL9 A0A286ZPW2 LOC100521068 A0A8W4FB31 LOC100519942 A0A8W4FPN8 LOC100516851 LOC100521949 OR51E1 A0A287BHZ4 OR51C1 LOC110258961 LOC110258146 LOC100516735 LOC110258100 LOC100627493 LOC100518500 LOC100155519 LOC100153360 LOC110260680 OR52K2
A0A8W4F6X6 LOC100523356 A0A8W4FB36 LOC100737179 LOC100155398 LOC100516178 LOC110258322 LOC100516990 LOC106507272 A0A287B713 A0A8W4FIB9 LOC100516417 OR10Q1 LOC110258557 LOC100622380 LOC100154169 F1RIM6 LOC110259549 A0A287BBI4 A0A5G2QQ87 LOC110256355 A0A5G2R224 A0A5G2RFG8 LOC100516778 LOC110258231
LOC100517934 A0A8W4FA78 SLC24A4 A0A8W4FBW5 A0A8W4FE23 LOC100523946 LOC100514671 LOC110258127 OR11H4 A0A287AD94 A0A8W4FHF4 A0A8W4FAJ0 LOC110260674 A0A8W4FI16 A0A287BI91 LOC100157815 LOC106507486 OR1D5 LOC110258512 LOC110258563 LOC100523660 LOC110259557 LOC102165457 A0A8W4FMJ4 LOC110258575
LOC100518957 OR5B21 LOC110260679 LOC100154042 A0A287B7I1 F1S7E9 A0A287A9P6 LOC110258643 LOC106504908 OR56B1 OR4K13 LOC100520124 LOC110259573 LOC100522242 A0A8W4FIJ5 LOC100517394 A0A286ZXL1 OR13A1 LOC110258131 LOC100518829 OR14K1 A0A5G2QL22 LOC110258500 A0A287AA36 LOC100154552
F1S7L2 LOC110259117 LOC110258271 LOC100513817 LOC110260575 LOC110256238 LOC100525554 LOC100520442 LOC110258301 LOC110256089 LOC100522184 LOC110259621 A0A8W4FKF5 LOC100523117 LOC100514628 LOC100523228 A0A8W4FB32 LOC110259550 A0A8W4FE11 LOC100737069 LOC110258895 LOC100623704 LOC100523422 LOC100526175 F1RIL2
LOC100519839 LOC100624131 LOC100625852 A0A5G2QVJ3 LOC110259553 LOC110258148 A0A286ZL50 A0A286ZR97 LOC100154723 LOC110258759 A0A8W4FD21 OR10V1 LOC110259718 LOC110258741 LOC100515430 A0A287A3E5 LOC100516985 A0A287AQ62 LOC100524156 A0A8W4FIN0 OR6M1 LOC100519587 OR9Q1 LOC110259073 LOC106509673
LOC110258217 LOC110259704 LOC110256444 LOC100514092 A0A8W4FB94 LOC110259627 LOC100157808 A0A287BPT6 OR56A1 LOC110258252 A0A287A5M4 LOC100157581 LOC100738097 A0A286ZPL9 LOC100523887 LOC100626063 LOC100521089 LOC100737921 A0A286ZXG0 LOC100524864 LOC100623415 A0A287AF61 F1SQ96 LOC110258501 LOC100524234
A0A5G2RF06 A0A287BH94 LOC100157267 LOC100156611 LOC100513907 LOC110259633 LOC100517880 A0A287A6W1 LOC100521207 LOC100153496 LOC110258128 A0A287BRB3 LOC100524576 A0A8W4FME6 LOC100514097 LOC106505477 A0A8W4FHM2 F1RHR2 LOC110258223 LOC110259636 LOC100513333 LOC110258722 LOC110255353 LOC100623013 LOC100525471
LOC100523913 A0A287ADM5 A0A287BFN8 LOC110260849 A0A287A8E2 LOC110260850 A0A287BNC3 LOC110259042 LOC100517754 LOC110258963 LOC100521984 F1RIL0 A0A287AKS0 LOC100526160 A0A5G2R2G2 A0A8W4FH61 OR51V1 A0A8W4FD95 A0A8W4FMI8 LOC110259079 A0A8W4FCP1 LOC100620552 OR5AP2 LOC100524094 LOC110258988
LOC110259272 LOC100154323 OR7D2 A0A8W4F908 A0A8W4F8W6 LOC110256239 OR51Q1 LOC100512715 F1S803 A0A287AXI3 LOC106504191 A0A8W4FJP1 A0A287B678 A0A287A7I6 LOC100625375 A0A8W4F954 LOC100523534 LOC110259676 LOC100155559 LOC110262259 LOC100520951 LOC100626190 LOC100521773 LOC100522603 LOC100513969
LOC100515706 A0A287B4T4 LOC100525147 A0A8W4FD42 LOC100156974 LOC100522351 LOC110256972 LOC100623928 A0A287B649 A0A287AHE2 LOC100512888 A0A5G2RCQ8 F1RNA1 A0A5G2QUC5 LOC100513517 LOC100516963 A0A8W4FJU9 LOC110260682 LOC100155553 LOC100518434 OR52R1 LOC110258521 LOC100513947 OR6X1 LOC100620542
LOC110258546 LOC100153406 A0A5G2QA55 LOC110258855 LOC100152147 A0A287AWY1 A0A287BKM0 LOC102167475 LOC100623905 LOC110258870 LOC100624006 A0A8W4FIP5 LOC100522178 LOC102166430 OR9Q2 F1RHP0 LOC106509347 LOC100524015 A0A5G2QQ25 LOC110258872 LOC110259258 LOC100621954 LOC110258155 LOC106505821 A0A8W4FEC6
A0A8W4FN72 LOC100620469 LOC100523079 LOC110258644 A0A8W4F742 OR8B4 A0A8W4FM41 I3LAA8 LOC100736743 A0A5G2QB27 LOC100522263 LOC100522746 LOC100515649 OR3A1 LOC100622682 F1SLL7 LOC110258726 A0A5G2QLM1 LOC106510297 A0A8W4FHH0 LOC110257099 A0A8W4FM54 LOC110259632 OR10AA1E A0A5G2REI5
A0A8W4FGG5 F1S7L1 LOC100623839 LOC110258878 OR5D14 A0A8W4FME1 A0A287AH48 A0A8W4FBM3 A0A287A6R8 A0A5G2R6C2 LOC100517094 LOC100524365 LOC100514973 A0A8W4FCC5 A0A287AMR7 LOC102161660 LOC100625789 LOC110259026 LOC110259732 A0A8W4FK94 LOC110258056 LOC110255251 A0A287A433 LOC110258380 LOC100515562
A0A5G2QJM8 LOC110258424 LOC100620388 LOC100516454 LOC100153240 A0A8W4F9L1 LOC106504186 LOC110259120 A0A8W4FBJ0 LOC110258736 A0A5G2R0B8 LOC100157953 LOC100514947 LOC100736637 LOC100155678 LOC110258939 LOC100739286 LOC100523717 LOC100153468 A0A8W4F8C9 F1S7F8 LOC110258243 LOC100517331 LOC100525618 LOC100621657
A0A287A9T1 OR5AU1 A0A8W4FAP1 A0A8W4FGV7 LOC100155936 LOC100519759 LOC100623139 A0A8W4FJS0 LOC100517545 LOC100157512 OR52W1 OR6C2 OR51M1 LOC100621272 LOC100156300 LOC100511247 A0A5G2QC04 A0A8W4FMV0 LOC100518060 A0A8W4F6S5 LOC110258173 LOC100513311 A0A8W4F873 LOC100623897 LOC106506441
LOC110259757 F1RTF7 A0A287AUD7 LOC110259268 LOC110258263 LOC110258717 LOC110258896 LOC100152570 LOC110257179 A0A5G2Q838 LOC100512519 LOC110259115 A0A5G2QG53 I3LC12 LOC100522850 A0A287ASI6 A0A287BHN8 A0A8W4F7Y5 A0A8W4FCM9 LOC396790 LOC100518320 LOC100516817 A0A287AGM4 A0A8W4FNU2 OR8D4
A0A287BSE5 A0A8W4FHM4 A0A287AB46 LOC100738443 LOC100522977 OR51A7 A0A8W4FEH0 OR11H7 A0A287BA53 A0A8W4FBT9 A0A286ZJM3 A0A8W4FKX7 A0A8W4FIA3 LOC100522923 LOC100521066 LOC110258425 LOC100513271 LOC100525562 A0A8W4F8W3 OR4D6 A0A5G2QVR4 A0A8W4FFJ5 LOC110259634 F1S9B4 A0A5G2QW81
A0A287AUP5 LOC100519758 A0A5G2QIQ2 LOC110259608 LOC100518535 LOC100621552 LOC106504912 A0A287A6Z3 A0A5G2QJT4 A0A8W4F8B1 LOC110258558 A0A286ZTY7 LOC100156762 A0A286ZQ30 LOC110258609 LOC100157159 A0A287AX08 LOC110258234 A0A5G2R1Z1 LOC110258747 A0A287BE55 A0A5G2QJW0 A0A287AH17 A0A287AGJ8 LOC100623744
A0A8W4FNZ7 LOC100157704 K7GPC3 A0A8W4FJU3 LOC100515647 A0A287AS82 A0A5G2RL63 A0A8W4FQB9 A0A4X1TJD4 F1RLX5 LOC110258285 LOC110255299 LOC100519859 A0A8W4FL72 F1S9N1 LOC100514232 LOC100516783 LOC100520481 A0A8D0ZJY1 LOC110258864 LOC146405255 LOC100155931 LOC100737106 A0A8D0PTM3 F1SUP4
LOC100622779 LOC110259762 LOC100523839 A0A287AZW5 LOC100151922 LOC110259626 OR51I1 LOC396788 A0A287B3R1 LOC110260594 LOC100155088 LOC100514909 LOC100625810 LOC100523805 LOC110258221 LOC100621264 A0A287BK27 LOC100622893 A0A286ZZH3 LOC100622127 LOC100621857 A0A287AU39 A0A5G2QW27 LOC100521825 LOC110255244
LOC110256353 LOC100156296 LOC100521430 OR51B5 LOC100155512 LOC110260676 LOC100523420 LOC110259715 LOC110258918 LOC100738387 OR1B1 LOC100153494 LOC110259755 LOC110258748 LOC110258115 OR8K5 LOC100620101 LOC100517239 LOC100519506 LOC100512033 LOC100620277 A0A8W4F957 A0A286ZYK7 LOC110258750 LOC100514828
A0A286ZR33 OR6S1 LOC100158192 LOC100620839 LOC110258235 LOC100520607 A0A5G2QEC2 F1RHS9 LOC110258959 LOC110258794 LOC100520543 A0A287AMQ5 A0A8W4FP57 OR8B8 A0A8W4F6K1 A0A8W4F6G0 LOC100738322 LOC110258552 LOC110256289 OLF42-2 LOC110260678 OR51E2 LOC100737744 A0A8W4FMS1 OR6T1
LOC100152710 OR51S1 LOC100518850 LOC110255252 LOC100624276 LOC110259694 F1S950 LOC100524192 LOC100627665 A0A8W4F9D7 LOC106508080 A0A8W4F8F2 LOC110258297 OR9A2 A0A286ZYL6 LOC110259446 LOC100521247 LOC106507313 LOC110258240 LOC100511490 LOC100739746 LOC110260595 A0A8W4FGP1 LOC100524011 LOC100738217
LOC106509256 A0A8D0Y6C8 A0A8W4F7U6 LOC100153261 LOC100519378 LOC100515742 I3LDA6 LOC110259556 A0A287ATT4 I3LQF2 LOC100512943 F1RNH5 LOC100511675 LOC100153732 A0A8W4FCI8 LOC110256244 LOC100155520 LOC100523835 LOC100524665 A0A5G2QHJ2 LOC100514275 LOC100523171 LOC110258631 A0A5G2QU17 A0A287B143
LOC100737061 A0A8W4FBL7 LOC110258515 F1RJ99 LOC100521715 LOC110259554 LOC102164683 LOC100155561 LOC110260592 LOC100623819 A0A8W4FDI0 A0A287ASE5 LOC100620421 LOC100623462 OR8K1 LOC110259050 LOC100514797 LOC110256356 LOC100154757 LOC110258574 LOC100514822 LOC110258220 LOC100152003 A0A5G2QV06 LOC110259714
A0A8W4F6G1 LOC100152197 OR4D11 LOC110258551 LOC100518792 A0A8W4FKQ7 LOC110258434 LOC110259650 LOC110258511 A0A8W4F978 LOC110257984 LOC110258244 LOC110258386 LOC110259175 LOC110258718 LOC110256349 A0A5G2QWZ0 LOC100155823 LOC110258685 LOC100516720 A0A8W4FM52 LOC100623293 OR52H1 LOC100513523 LOC110258777
F1RJ97 A0A8W4FHC0 A0A8W4FGW6 LOC100152475 LOC100526152 A0A287AWD0 A0A287AYT5 A0A8W4F7I7 LOC110256976 LOC100521356 A0A8D1EEQ4 LOC100737025 LOC110259077 A0A8W4F9H9 LOC100524494 OR4K2 LOC100157384 LOC110256081 LOC110259717 OR4D1 LOC100152496 LOC110260574 LOC110259447 OR51L1 LOC110258869
LOC100155213 LOC110256082 A0A287ACC0 A0A8W4FMS2 LOC100517900 LOC110258632 OR51G1 OR5K4 A0A8W4FAY5 LOC110258180 LOC110259068 LOC110259039 F1RJ96 LOC100739368 LOC100736663 LOC100511804 A0A286ZTH2 OR9A1P LOC100521182 A0A8W4FRF6 A0A5G2QDL6 LOC100520237 LOC100512650 LOC100523948 R1C1
LOC100525165 A0A8W4FIX3 LOC100514318 LOC100518655 A0A8W4FMR6 LOC110259271 A0A5G2QSX0 LOC110258114 A0A5G2RCR7 LOC100513710 LOC106507488 LOC110256969 A0A8W4FPG3 A0A287BCB6 A0A8W4FB77 A0A8W4FBP6 LOC110256445 LOC102162678 LOC110258770 LOC100515469 F1RLX1 A0A8W4FGB4 A0A8W4F7P8 LOC100625111 LOC100512706
LOC100154185 LOC100513718 A0A8W4FKU8 A0A287AA05 A0A287A7K6 LOC110259063 A0A8W4F730 F1RIH4 A0A8W4F9K3 A0A5G2QEB6 OR3A2 LOC100517469 A0A287AGP7 A0A8W4FE26 A0A287BKH3 OR10J3 OR52B2 LOC110258891 LOC110258255 LOC100523167 A0A287A3G3 A0A287A1J4 F1S7G1 A0A287ALA6 LOC100156304
A0A287APU5 OR8D2 LOC100516575 LOC110260677 LOC106507312 OR6V1 A0A8W4FMP2 LOC100736710 LOC100523289 LOC100524268 OR5B3 A0A286ZTG4 LOC110259901 A0A287BJW6 OR51G2 A0A287AL06 LOC110258295 LOC106509346 LOC100523306 OR8D1

Genes annotated directly: involved in, IBA (349):
LOC100739528 LOC100525859 A0A8W4FGW5 LOC110258113 OR13H1 LOC102165549 LOC100627167 A0A8W4FF58 LOC100739708 LOC100513421 F1RPI1 A0A5G2QRC5 LOC100524490 LOC100521433 I3L7D7 LOC110259754 LOC110258291 OR2B11 LOC102166003 A0A5G2R9T6 OR10P1 OR10AC1 LOC110258257 A0A287ACN3 LOC100153711
F1RTF9 LOC110258997 A0A8W4FF15 LOC100511466 A0A287B3B9 OR10A7 A0A286ZYV8 LOC110257987 A0A8W4FB68 A0A287BPS9 A0A287BDN9 LOC100623804 LOC100624524 LOC100157751 A0A8W4FPH2 LOC110258289 LOC100620717 LOC110259751 F1SFA0 LOC100153719 LOC110258994 LOC110259613 LOC100521802 LOC100737941 OR6K3
A0A8W4F852 LOC100158165 A0A287AQI7 LOC100521607 A0A287A0L4 OR12D3 A0A8W4FDL6 LOC100152520 LOC100522147 A0A8W4F7E2 LOC110259614 OR2Z1 A0A286ZJX4 LOC100626697 LOC100524855 LOC100516426 LOC100513011 OR2K2 LOC110259200 LOC110258933 LOC100524140 LOC100626599 OR2T27 A0A5G2QCZ6 LOC100524975
A0A287BEG3 LOC100739563 LOC110259048 A0A8D0XHF5 LOC100156904 A0A8W4FPL1 OR10R2 OR10D3 A0A8W4FMH4 LOC110258730 LOC100156511 A0A287BI54 LOC110258054 A0A287ANZ0 OR13G1 A0A8W4F664 LOC110259010 LOC110259595 A0A5G2QVA1 LOC100158163 LOC110259578 OR13C4 LOC100522664 LOC100520315 LOC110259736
LOC100155752 OR2T1 A0A287BNL4 LOC110258934 LOC110261379 LOC100523780 LOC110259195 LOC110259618 A0A287AZC3 LOC110258451 A0A287ASC4 A0A287ABP2 LOC110257997 LOC110259616 LOC100523829 LOC100737983 LOC100152920 LOC100524789 LOC100525329 OR4E1 LOC110255196 LOC110258743 A0A8W4FN47 A0A8W4FJH7 LOC100622639
OR2G3 OR13C8 LOC110259596 LOC110257072 A0A287BRR3 A0A287BG96 LOC100518203 A0A287AGY4 LOC100523238 LOC110258401 LOC100626877 LOC106508617 LOC110258605 I3LB98 LOC100523232 LOC110258293 A0A8W4FA40 LOC110255232 LOC100519710 LOC110259747 LOC110258482 OR10AD1 F1S1Q4 LOC100516252 A0A8D0T876
OR6N2 A0A8W4FIT1 LOC100523426 LOC110259611 F1SAC9 LOC110260313 OR6Y1 LOC100154852 F1SP63 A0A8W4F8N2 LOC110259749 F1RMS1 LOC100154900 LOC100155689 LOC100511184 A0A8W4FKJ2 LOC110259009 LOC100514452 LOC110259095 LOC110259750 LOC100518479 A0A287AX26 F1RXJ8 LOC110257045 OR2D2
LOC100158167 OR2G2 OR10A3R LOC110258929 LOC100512210 LOC110258772 A0A287BR92 OR6P1 F1RQ95 A0A5G2QR64 OR2S2 A0A8W4FND0 A0A287B1N5 LOC100518356 F1RPI2 A0A287B934 LOC110255197 LOC110259738 A0A8W4FJE4 A0A5G2QRR3 OR2M4 OR10J4 A0A286ZTP2 LOC100738816 A0A287A0Y9
A0A287A1X9 A0A287B605 A0A8W4FCB1 OR10Z1 LOC100516070 LOC100627086 OR6K6 A0A287AJK5 LOC110259005 I3LHU0 A0A287AVA2 A0A4X1TXT8 OR10G6 LOC110259752 A0A287AYL3 A0A287ANY8 LOC110258483 LOC110259744 A0A287BIT0 LOC110258623 LOC110258953 LOC110259866 LOC100525529 OR10G3 LOC100518052
LOC100520547 LOC100154537 LOC100623714 LOC100511653 A0A287BGE2 A0A287BTJ9 A0A8W4FNC8 LOC100521562 LOC110259193 OR10AH1 OR2B6 LOC100522627 LOC100627324 LOC102163216 LOC110258867 LOC110259008 A0A287BDS5 I3LU19 LOC100624683 F1RXJ3 A0A8W4FFD4 LOC100512766 OLF42-3 LOC396795 LOC110258996
LOC100519633 LOC100524875 LOC110258932 LOC100520168 A0A287B1X0 F1RV02 LOC100625390 I3LFG9 LOC100625635 LOC100154120 LOC110259191 LOC100620490 LOC100156955 A0A287AUC4 A0A287BRX3 LOC110258642 LOC100523049 OR10D1 LOC100518591 A0A287B3L2 LOC110258581 A0A8W4FBT3 OR2V1 F1RMQ9 F1S9M3
A0A8W4FFN9 LOC110258622 A0A287A9E1 LOC100154118 A0A286ZZ35 A0A8W4F931 A0A5G2QIP1 LOC110258123 OR10J5 LOC110259580 A0A5G2QFL3 LOC100515529 LOC100513390 LOC100626191 A0A5G2QLJ7 OR10A4 A0A5G2QZD2 LOC100739672 OR2T6 OR2C3 A0A286ZV69 LOC110259598 A0A5G2RIH3 LOC100518380 A0A8W4FG07
LOC100518616 LOC100627234 LOC100515886 LOC106507330 LOC100738683 LOC100514941 A0A8W4FPW2 LOC100626564 LOC110259192 LOC110258724 LOC100152495 A0A8W4FB99 LOC100523800 LOC100624085 LOC110259743 LOC100525053 LOC110258900 OR13C3 LOC110258043 LOC100157239 LOC110259601 LOC100512761 A0A287B7L1 LOC110259610 A0A286ZQK3
LOC100156119 A0A8W4FFW6 LOC100525684 LOC100513612 LOC110259600 LOC100511681 LOC110258723 OR10T2 LOC110258402 A0A8W4FBC5 OR1K1 A0A5G2R3S4 LOC100525599 LOC100737602 LOC110258057 LOC110259748 OR10D1S LOC110259584 LOC100622735 A0A8W4F8Q8 LOC100520723 A0A286ZMI8 LOC100515554 A0A287B1H3

Genes annotated directly: involved in, IBA; IEA (4):
OR2C1, A0A8W4FHF6, OR6A2, OR4E2

Identifier: GO:0050911
Synonyms: perception of smell, detection of chemical stimulus; perception of smell, sensory detection of chemical stimulus; perception of smell, sensory transduction of chemical stimulus; sensory detection of chemical stimulus during perception of smell; sensory detection of scent; sensory detection of smell
Parent terms: is a detection of chemical stimulus involved in sensory perception; part of sensory perception of smell
